Organism: Homo sapiens
Source: Harmonizome

9-cis-retinoic acid biosynthetic process: ALDH1A2, ALDH8A1, CYP1A1, DHRS9
  The chemical reactions and pathways resulting in the formation of 9-cis-retinoic acid, a metabolically active vitamin A derivative. (Gene Ontology, GO_0042904)
regulation of golgi inheritance: MAP2K1, MAP2K2, MAPK1, MAPK3
  Any process that modulates the rate, frequency or extent of Golgi inheritance. Golgi inheritance is the partitioning of Golgi apparatus between daughter cells at cell division. (Gene Ontology, GO_0090170)
cardiac atrium morphogenesis: CCM2L, DLL4, HEG1, NOTCH1, SHOX2
  The process in which the cardiac atrium is generated and organized. A cardiac atrium receives blood from a vein and pumps it to a cardiac ventricle. (Gene Ontology, GO_0003209)
tryptophanyl-trna aminoacylation: WARS1, WARS2
  The process of coupling tryptophan to tryptophanyl-tRNA, catalyzed by tryptophanyl-tRNA synthetase. In tRNA aminoacylation, the amino acid is first activated by linkage to AMP and then transferred to either the 2'- or the 3'-hydroxyl group of the 3'-adenosine residue of the tRNA. (Gene Ontology, GO_0006436)
response to linoleic acid: ADIPOQ
  Any process that results in a change in state or activity of a cell or an organism (in terms of movement, secretion, enzyme production, gene expression, etc.) as a result of a linoleic acid stimulus. (Gene Ontology, GO_0070543)
dump catabolic process: NT5M
  The chemical reactions and pathways resulting in the breakdown of dUMP, deoxyuridine (5'-)monophosphate. (Gene Ontology, GO_0046079)
leading edge cell differentiation: DAB2, JUN
  The process in which relatively unspecialized cells acquire specialized structural and/or functional features of leading edge cells, cells at the front of a migrating epithelial sheet. (Gene Ontology, GO_0035026)
nadp catabolic process: ASPDH, NUDT12
  The chemical reactions and pathways resulting in the breakdown of nicotinamide-adenine dinucleotide phosphate, a coenzyme involved in many redox and biosynthetic reactions; catabolism may be of either the oxidized form, NADP, or the reduced form, NADPH. (Gene Ontology, GO_0006742)
ornithine catabolic process: OTC
  The chemical reactions and pathways resulting in the breakdown of ornithine, an amino acid only rarely found in proteins, but which is important in living organisms as an intermediate in the reactions of the urea cycle and in arginine biosynthesis. (Gene Ontology, GO_0006593)
tryptophan transport: SLC36A4, SLC3A2
  The directed movement of tryptophan, 2-amino-3-(1H-indol-3-yl)propanoic acid, into, out of or within a cell, or between cells, by means of some agent such as a transporter or pore. (Gene Ontology, GO_0015827)
telencephalon regionalization: BMP2, BMP4, GSX2, LHX2, SHH, SIX3
  The regionalization process that creates areas within the forebrain that will direct the behavior of cell migration in differentiation as the telencephalon develops. (Gene Ontology, GO_0021978)
peptide modification: PAM, PGLYRP2
  The covalent alteration of one or more amino acid residues within a peptide, resulting in a change in the properties of that peptide. (Gene Ontology, GO_0031179)
urothelial cell proliferation: FGF10
  The multiplication or reproduction of urothelial cells, resulting in the expansion of a cell population. Urothelial cells make up a layer of transitional epithelium in the wall of the bladder, ureter, and renal pelvis, external to the lamina propria. (Gene Ontology, GO_0050674)
regulation of oocyte maturation: AURKA, NPPC, NPR2, SIRT2, WEE2
  Any process that modulates the frequency, rate or extent of oocyte maturation. (Gene Ontology, GO_1900193)
organ senescence: CCN2, PDX1
  The process that occurs in an organ near the end of its active life that is associated with the dismantling of cell components and membranes, and an overall decline in metabolism. An example of this process is found in Arabidopsis thaliana. (Gene Ontology, GO_0010260)
positive regulation of glucokinase activity: BAD, DUSP12, GCKR, PFKFB1, PFKFB2
  Any process that activates or increases the frequency, rate or extent of glucokinase activity, the catalysis of the transfer of a phosphate group, usually from ATP, to a glucose molecule. (Gene Ontology, GO_0033133)
positive regulation of glutamate secretion: AVP, AVPR1A, DPYSL2, P2RX7, RAB3GAP1
  Any process that activates or increases the frequency, rate or extent of the controlled release of glutamate. (Gene Ontology, GO_0014049)
guanine biosynthetic process: HPRT1, PRTFDC1
  The chemical reactions and pathways resulting in the formation of guanine, 2-amino-6-hydroxypurine, a purine that is one of the five main bases found in nucleic acids and a component of a number of phosphorylated guanosine derivatives whose metabolic or regulatory functions are important. (Gene Ontology, GO_0046099)
nuclear pore distribution: NDC1
  Any process that establishes the spatial arrangement of nuclear pores within the nuclear envelope. (Gene Ontology, GO_0031081)
extracellular polysaccharide biosynthetic process: HAS1, HAS2, HAS3
  The chemical reactions and pathways resulting in the formation of polysaccharides used in extracellular structures. (Gene Ontology, GO_0045226)
basophil degranulation: PI4K2A
  The regulated exocytosis of secretory granules containing preformed mediators such as histamine, serotonin, and neutral proteases by a basophil. (Gene Ontology, GO_0002561)
eosinophil degranulation: CCL3, VAMP2, VAMP7, VAMP8
  The regulated exocytosis of secretory granules containing preformed mediators such as major basic protein, eosinophil peroxidase, and eosinophil cationic protein by an eosinophil. (Gene Ontology, GO_0043308)
regulation of intestinal cholesterol absorption: ABCG5, ABCG8, APOA1, APOA2, APOA5, LEP
  Any process that modulates the frequency, rate or extent of absorption of cholesterol into the blood, and the exclusion of other sterols from absorption. (Gene Ontology, GO_0030300)
positive regulation of eosinophil differentiation: IL5
  Any process that activates or increases the frequency, rate or extent of eosinophil differentiation. (Gene Ontology, GO_0045645)
aortic valve morphogenesis: EFNA1, GATA3, NOTCH1, TBX20, TWIST1
  The process in which the structure of the aortic valve is generated and organized. (Gene Ontology, GO_0003180)
l-serine biosynthetic process: PHGDH, PSAT1, PSPH, SHMT2
  The chemical reactions and pathways resulting in the formation of L-serine, the L-enantiomer of serine, i.e. (2S)-2-amino-3-hydroxypropanoic acid. (Gene Ontology, GO_0006564)
axon target recognition: BDNF, FOXB1, STXBP1, UCHL1
  The process in which an axon recognizes and binds to a set of cells with which it may form stable connections. (Gene Ontology, GO_0007412)
coenzyme transport: SLC25A17, SLC25A26, SLC25A42, SLC33A1, SLC5A6
  The directed movement of a coenzyme into, out of or within a cell, or between cells, by means of some agent such as a transporter or pore. A coenzyme is any of various nonprotein organic cofactors that are required, in addition to an enzyme and a substrate, for an enzymatic reaction to proceed. (Gene Ontology, GO_0051182)
meiosis ii: DAZL
  The second nuclear division of meiosis, in which the two chromatids in each chromosome are separated, resulting in four daughter nuclei from the two nuclei produced in meiosis II. (Gene Ontology, GO_0007135)
germ-line stem cell maintenance: CREBBP, NANOS2, PIWIL2, PRDM14, TFAP2C
  Any process by which an organism or tissue maintains a population of germ-line stem cells. (Gene Ontology, GO_0030718)

Collection: GO Biological Process Annotations 2015
